Organism: Homo sapiens
Source: Probes & Drugs

Targets (7):
- CHRM2 (cholinergic receptor muscarinic 2): antagonist
- CHRNA1 (cholinergic receptor nicotinic alpha 1 subunit): antagonist; drug target
- CHRNA2 (cholinergic receptor nicotinic alpha 2 subunit): antagonist
- CHRNB1 (cholinergic receptor nicotinic beta 1 subunit): antagonist; drug target
- CHRND (cholinergic receptor nicotinic delta subunit): antagonist; drug target
- CHRNE (cholinergic receptor nicotinic epsilon subunit): antagonist; drug target
- CHRNG (cholinergic receptor nicotinic gamma subunit): antagonist; drug target

Compound: DOXACURIUM
